Golgi lumen acidification
Mus musculus, Gene Ontology annotations

Any process that reduces the pH of the Golgi lumen, corresponding to an increase in hydrogen ion concentration.

Identifier: GO:0061795
Synonyms: Golgi apparatus lumen acidification
Parent terms: is a intracellular pH reduction
Aspect: biological process
Evidence codes: IEA electronic annotation; IMP mutant phenotype; ISO sequence orthology; ISS sequence or structural similarity

Genes annotated directly (3):
- Slc9a7 (solute carrier family 9 (sodium/hydrogen exchanger), member 7): involved in, ISS; ISO
- Slc9a8 (solute carrier family 9 (sodium/hydrogen exchanger), member 8): involved in, IEA; ISO
- Ube3a (ubiquitin protein ligase E3A): involved in, IMP PMID:23447592; ISO
